Gene list: MP_ABNORMAL_CHONDROCYTE_APOPTOSIS
Species: Mus musculus
Database: MSigDB 2026.2.Mm, Mammalian Phenotype Ontology
Description: change in the timing or the number of chondrocytes undergoing programmed cell death
Exact source: MP:0014102

Members (8):
Cant1, Col2a1, Comp, Edil3, Matn3, Nudt7, Phex, Pthlh
